Disease: Meckel syndrome 12
Species: Rattus norvegicus
Database: Alliance of Genome Resources disease annotations
Description: A Meckel syndrome that has material basis in a compound heterozygous mutation in the KIF14 gene on chromosome 1q31.
Identifier: DOID:0061297
Synonyms: LETHAL FETAL CEREBRORENOGENITOURINARY AGENESIS/HYPOPLASIA SYNDROME; Meckel syndrome, type 12; MKS12
Parent terms: is a autosomal recessive disease; is a Meckel syndrome; is a cystic kidney disease; is a Encephalocele
Evidence codes: IEA electronic annotation

Associated genes (1):
- Kif14 (kinesin family member 14): implicated via orthology, IEA based on KIF14 (Hsa)
